# Wolf-Hirschhorn syndrome

Organism: Homo sapiens
Source: Enrichr library Jensen DISEASES
Set type: genes associated with a disease
Resource: http://diseases.jensenlab.org/

Genes (31):
CDKN2A, CPLX1, FAM193A, FBXW4, FGFR3, IMMT, LETM1, LETM2, LETMD1, MCUR1, MSX1, NELFA, NELFE, NICOL1, NOP14, NSD1, NSD2, NSD3, NXT2, PTER, RFX3, SATB2, SLBP, SLC22A23, SLC75A1,
SUB1, SUPT4H1, SUPT5H, TNIP2, TRAPPC10, ZNF141
